Gene list: SNU387
Species: Homo sapiens
Database: Harmonizome dataset CCLE Cell Line Gene CNV Profiles
Set type: cell line
Association: gene-cell line associations by copy number variation of gene across cell lines
Measurement: copy number variation by microarray

High copy number (315):
RIN1, ZDHHC24, BRMS1, CNIH2, PACS1, TMEM151A, KLC2, CTSF, RAB1B, ACTN3, YIF1A, B3GNT1, SLC29A2, CD248, BBS1, CCDC87, RBM4B, SPTBN2, TOP6BL, RCE1, LRFN4, PDCD6IP, UBP1, DPP3, PELI3,
NPAS4, MRPL11, TMPPE, SUSD5, CRTAP, FBXL2, CCR4, TRIM71, GLB1, RBM14-RBM4, RBM14, CCS, RBM4, LOC339862, FAM86C2P, CLASP2, CDK2AP2, CABP2, AIP, PITPNM1, TMEM134, PTPRCAP, RPS6KB2, CORO1B, CABP4,
GPR152, CARNS1, PPP1CA, TBC1D10C, OSBPL10-AS1, TGFBR2, GADL1, GPD1L, ZNF860, OSBPL10, AZI2, CMC1, ZCWPW2, CNOT10, CMTM6, DYNC1LI1, CMTM8, CMTM7, KMT5B, TCIRG1, SYT12, MIR4691, NDUFS8, ALDH3B1, C11orf86,
RHOD, CHKA, C11orf24, UNC93B1, TBC1D5, MIR3714, PLCL2, NDUFV1, DOC2GP, NUDT8, GSTP1, TBX10, DAZL, ACY3, ALDH3B2, RAD9A, CLCF1, SSH3, POLD4, ANKRD13D, GRK2, KDM2A, LOC100130987, STT3B, LPA,
RBMS3, PC, OXNAD1, DPH3, COLQ, MIR4270, METTL6, SH3BP5-AS1, HACL1, CAPN7, COL6A4P1, EAF1, NR2C2, RBSN, FGD5-AS1, MRPS25, SH3BP5, MIR563, ANKRD28, LRP5, CCDC174, BTD, RFTN1, FGD5, SLC6A6,
XPC, CHCHD4, TMEM43, LSM3, GRIP2, HRH1, FAM194C, BRK1, LHFPL4, LINC00606, MIR885, SEC13, GHRLOS, GHRL, LINC00852, FANCD2OS, CIDECP1, LOC401052, EMC3, FANCD2, BRPF1, OGG1, CAMK1, ARPC4, TADA3,
MTMR14, CRELD1, PRRT3, PRRT3-AS1, CIDEC, JAGN1, IL17RE, TTLL3, RPUSD3, ARPC4-TTLL3, IL17RC, SLC6A11, CPNE9, IRAK2, ZNF385D, SLC6A1-AS1, FGD5P1, TPRXL, VGLL4, RAD18, THUMPD3-AS1, THUMPD3, SETD5, SRGAP3, TATDN2,
SSUH2, LINC00312, CAV3, OXTR, GAL, TESMIN, TAMM41, VHL, SLC6A1, WNT7A, HDAC11, NUP210, ATG7, ATP2B2, CPT1A, MRPL21, PPP6R3, FBLN2, TIMP4, MKRN2OS, SYN2, TSEN2, MKRN2, PPARG, TMEM40,
RPL32, SNORA7A, CAND2, IQSEC1, GRM7, LMCD1, LINC00620, PDIA6, ATP6V1C2, NOL10, IGHMBP2, LMCD1-AS1, LRRC3B, HBS1L, TNFAIP8, IQSEC3, NADSYN1, MIR139, PDE2A, GALNT15, FLJ42102, DHCR7, LIPT2, ARAP1, COA4,
MRPL48, PLEKHB1, PAAF1, PPME1, KCNE3, RELT, TPBGL, MIR4696, POLD3, DNAJB13, RAB6A, P2RY6, P2RY2, STARD10, ATG16L2, MIR4692, PGM2L1, NEU3, PHOX2A, INPPL1, FOLR2, MIR326, ARRB1, UCP2, UCP3,
CHRDL2, FGF3, FGF4, FAM168A, FOLR3, FOLR1, RNF169, XRRA1, ARHGEF17, CLPB, OR2AT4, C2CD3, LAMTOR1, ANAPC15, SPCS2, MRGPRD, SLCO2B1, LOC283214, WNT11, RPS3, SNORD15B, SNORD15A, KLHL35, MIR3165, LRTOMT,
P4HA3, SERPINH1, THAP12, MOGAT2, MRGPRF, MAP6, MIR204, GDPD5, CFAP95-DT, PTAR1, CFAP95, MAMDC2-AS1, SLC6A10P, SMC5-DT, MAMDC2, UVRAG, IL18BP, RNF121, NUMA1, CEMIP2, C9orf57, SMC5, CCND1, FGF19, FCHSD2,
LTO1, KLF9, GDA, DGAT2, DEFB108B, LOC100129216, ABHD17B, C9orf85, LOC100133315, TSTD3P, ZFAND5, MCHR2-AS1, TRPM3, FAM86C1P, RAF1

Low copy number (168):
TRIM39, HCG17, TRIM39-RPP21, HCG18, FAM99A, MOB2, TTC12, FCGBP, TERT, UBXN6, KLK2, LCE3E, KSR1, RBPMS, DDC, CD244, SGCD, TRPC4, IFNAR1, IL10RB-DT, DNAJC28, IFNAR2, LINC01548, IL10RB, IFNGR2,
RHOA, SLC1A1, SHF, GMPR, RFPL4A, ADAM19, SULT1A1, OLIG1, TMEM50B, ARNT, OLIG2, PAXBP1-AS1, EPCIP, SYNJ1, CFAP298, ARL15, RPS4Y2, ANO2, ADGRG2, MIS18A, TCP10L, EPCIP-AS1, LINC00159, PAXBP1, EVA1C,
URB1-DT, SNORA80A, LINC00189, KRTAP19-8, SCN3B, MRAP, URB1, SOD1, SCAF4, GRIK1-AS1, LTN1, KRTAP21-3, KRTAP21-2, KRTAP11-1, KRTAP21-1, KRTAP7-1, USP16, CCT8, MAP3K7CL, RWDD2B, LINC00113, MB21D2, PKNOX2, BACH1, KSR2,
CYYR1, KRTAP8-1, CYP2A7, ULK4, ADAMTS1, GABPA, ATP5PF, KRTAP22-1, KRTAP22-2, KRTAP6-2, KRTAP20-4, KRTAP20-1, KRTAP6-3, KRTAP6-1, KRTAP20-3, KRTAP20-2, KRTAP15-1, KRTAP13-3, KRTAP13-4, KRTAP13-1, KRTAP13-2, KRTAP23-1, KRTAP27-1, MIR4327, KRTAP26-1,
CLDN17, HEMK2, CLDN8, LINC00307, KRTAP25-1, KRTAP24-1, LINC00314, HUNK, LINC00161, MIR155, LINC00515, MRPL39, MIR4759, ADAMTS5, JAM2, KRTAP19-7, KRTAP19-5, KRTAP19-6, KRTAP19-2, KRTAP19-3, KRTAP19-1, KRTAP19-4, LINC00158, MIR155HG, RSU1,
MPP7, SYNDIG1, DAOA, LINC00317, LINC00308, LOC339622, APP, DAOA-AS1, MYC, LINC00320, MIR31HG, GRIK1-AS2, D21S2088E, NCOA7, CNTN4, TIAM1, PPP2R2B, GRIK1, BTG3, C21orf91-OT1, LINC03147, CYP2A6, C21orf91, MIRLET7C, CXADR,
MIR99A, MIR125B2, LINC01549, MIR1207, TMPRSS15, POU5F1B, MIR1204, EIF1AD, SF3B2, CATSPER1, BANF1, CST6, GAL3ST3, CASC8, CCND2, SART1, SAMSN1-AS1, LOC388813
